ASCC2
Homo sapiens, Harmonizome dataset Pathway Commons Protein-Protein Interactions

activating signal cointegrator 1 complex subunit 2.  (NCBI Entrez Gene Database, 84164)

Link: http://www.ncbi.nlm.nih.gov/gene/84164
Set type: interacting protein
Association: protein-protein associations from low-throughput or high-throughput protein-protein interaction data
Measurement: association by data aggregation

Genes (254):
PTBP3, RASAL3, NXF1, NUCLEOLIN, PRPF31, RTCB, RPS12, EEF1D, PTBP1, PUS1, SRP9, TAF15, H4C6, RPL26, ALYREF, SSB, RPS8, CUTC, RPL17, PCBD2, RPL38, DDX6, FAF1, SYNCRIP, RPL26L1,
RPS23, HNRNPA0, RTRAF, RPS13, HSPA8, PUF60, PRPF19, G3BP2, RPL5, PABPC1, RPL24, PABPN1, CNBP, SNRPD2, UBA52, NOP16, ELAC2, ZRANB2, RELA, RPL8, IGF2BP2, DDX55, HNRNPR, HNRNPH1, SRSF11,
RPS3A, FXR1, DDX18, PRMT1, TARDBP, HNRNPDL, WDR6, ASF1A, RBM3, NOB1, KDM1A, PRKDC, RPS28, TIA1, EIF3E, DHX9, SNRPB2, G3BP1, EIF2S1, EIF2S2, RPA1, ASCC3, SUB1, RPS18, TUBB,
RBMX, RPS24, HNRNPUL2, DEAF1, CPSF1, DHX16, NAA38, BCLAF1, ZFP91, UBC, RPL18, SNRPB, EIF3F, USP39, EPB41, RPL35, HNRNPD, CPSF6, SART1, RPS29, RBM39, TSLIG3A, RPL23, GTF3C1, ASCC1,
RPL22, FUNDC2, RPS14, SREK1, GTPBP4, NONO, HNRNPA3, FBP1, RBM42, FUBP1, SNRPA1, CAPRIN1, RPL7A, PSPC1, RNMT, SNRNP200, DNAJC9, RBM27, RTCA, PJA1, DAZAP1, SNRPD3, RPLP2, IGSF9, KIF2A,
TRMT6, TRMT2A, EIF3B, GNL3, RPL15, DDX3X, HNRNPA1, RADIL, U2AF1, LARP4B, DDX5, RFC1, ILF3, MED31, KPNA2, SFPQ, CSNK1A1, JUN, ASS1, GFER, LRRC59, PIN4, SRSF2, RPS25, IGF2BP3,
HNRNPL, RPS11, CKAP4, LRPPRC, AP2A1, TSLIG3B, AP2B1, ILF2, RPSA, DBR1, LSM14A, GEMIN5, MOGS, RPS3, POLDIP2, THRAP3, TIAL1, SRP14, HNRNPAB, NSUN2, HADHA, RPS15A, RPS17, RPL31, PES1,
MYH9, HNRNPF, MPO, RPS7, POLA2, ELAVL1, RPS9, SRSF5, KHSRP, RNF11, SLIRP, HSPA9, EIF2S3, LPL, GTF2I, YBX1, RPS10, KARS1, HDLBP, ARHGEF2, FUS, SNW1, RPS2, EIF3L, CPSF7,
POP1, DDX21, FIP1L1, PCBP1, DDX1, RPLP1, TRIM28, TRMT61A, HNRNPM, URM1, HNRNPC, GADD45A, RPS6, EWSR1, RPS26, TBC1D17, CIRBP, AP2M1, HNRNPA2B1, ZC3H4, DDX17, SNRPD1, RPL19, LSM6, U2AF2,
MATR3, RPS15, FMR1, SSBP1, RPL27A, TRMT112, NUDT21, OLA1, SRF, USP10, PNO1, ASF1B, LARP1, RPL37, RPL23A, NARS1, SERBP1, RPS4X, IMMT, EIF3C, HNRNPU, RPL10, HADHB, EIF3A, EIF3D,
TRIP4, HNRNPK, RPL36A, PIK3CD
